# Zinc finger homeobox transcription factors (ZFH)

Organism: Drosophila melanogaster
Source: FlyBase gene groups

Members (2):
- zfh1 (Zn finger homeodomain 1)
- zfh2 (Zn finger homeodomain 2)

Identifier: FBgg0000749
Parent terms: subgroup of Homeobox transcription factors (HBTF)
